Gene list: supravalvular aortic stenosis
Species: Homo sapiens
Database: Harmonizome dataset DISEASES Text-mining Gene-Disease Association Evidence Scores
Set type: disease
Association: gene-disease associations from automated text-mining of biomedical literature
Measurement: association by text-mining

Genes (27):
ELN, PDLIM1, GTF2I, LIMK1, SPTBN1, GTF2IRD1, CALN1, FBN1, BUD23, NSUN5, BCL7B, TBL2, FBLN5, BAZ1B, BCL7A, AUTS2, FBN2, HIP1, PRB3, CALCA, ZKSCAN7, MLXIPL, NOS1, EDN3, MAF,
SCN5A, KCNQ1
